# ILF3-DT (ILF3 divergent transcript)

Organism: Homo sapiens
Source: LncTarD

Positively regulated targets (10):
- SOX5 (SRY-box transcription factor 5): Osteosarcoma, ceRNA(miR-212), cell proliferation(+);cell migration(+);cell invasion(+);apoptosis process(-); PMID 30819403
- SMAD2 (SMAD family member 2): Retinoblastoma, ceRNA(miR-132ÔÇ?p), cell proliferation(+);cell invasion(+);tumor growth(+); PMID 32407730
- PTEN (phosphatase and tensin homolog): Cervical cancer, ceRNA(miR-454-3p), apoptosis process(+);cell migration(-);cell invasion(-);cell proliferation(-); PMID 34080029
- CAMK1D (calcium/calmodulin dependent protein kinase ID): Colon adenocarcinoma, ceRNA(miR-619-5p), cancer progression(+); PMID 33737811
- MMP9 (matrix metallopeptidase 9): Temporal lobe epilepsy, ceRNA(miR-216), inflammatory response(+); PMID 32404536
- IL6 (interleukin 6): Temporal lobe epilepsy, ceRNA(miR-213), inflammatory response(+); PMID 32404536
- PTBP3 (polypyrimidine tract binding protein 3): Gastric cancer, ceRNA(miR-29a), cell proliferation(+);cell migration(+);; PMID 32117452
- TNF (tumor necrosis factor): Temporal lobe epilepsy, ceRNA(miR-214), inflammatory response(+); PMID 32404536
- MMP3 (matrix metallopeptidase 3): Temporal lobe epilepsy, ceRNA(miR-215), inflammatory response(+); PMID 32404536
- IL-1ª┬: Temporal lobe epilepsy, ceRNA(miR-212), inflammatory response(+); PMID 32404536

Negatively regulated targets (3):
- MIR200B (microRNA 200b): Melanoma, histone modification, cell proliferation(+);cell migration(+);cell invasion(+); PMID 28935763
- MIR200A (microRNA 200a): Melanoma, histone modification, cell proliferation(+);cell migration(+);cell invasion(+); PMID 28935763
- MIR429 (microRNA 429): Melanoma, histone modification, cell proliferation(+);cell migration(+);cell invasion(+); PMID 28935763

Targets, other relation (2):
- ILF3 (interleukin enhancer binding factor 3): Hepatocellular carcinoma, RNA stability;interact with protein, cancer progression(+); PMID 34491544
- EZH2 (enhancer of zeste 2 polycomb repressive complex 2 subunit): Melanoma, interact with protein, cell proliferation(+);cell migration(+);cell invasion(+); PMID 28935763
